# positive regulation of angiogenesis (GO:0045766)

Organism: Mus musculus
Source: miEAA, GO Annotations mature

microRNAs (3):
mmu-miR-126a-3p, mmu-miR-199b-5p, mmu-miR-378a-5p
